CTCF SMALLINTESTINE MM9
Mus musculus (genes given as human orthologs), ChEA3, ENCODE ChIP-seq library

Content: genes bound by the factor in one ENCODE ChIP-seq experiment

Putative targets (1780):
NAA60, SLC29A3, CDC25B, DBT, OTUD3, TMEM184B, GRIN3A, STAT1, SLC25A35, NBEA, RUNDC1, TPD52L2, SLC13A2, DNLZ, NIPSNAP2, KCNK5, DNAJC11, UNC13A, METAP1D, ZCWPW1, TPCN1, HECTD1, SLC39A7, TMEM150A, RETREG2,
RWDD3, RBM5, ILDR2, UBC, SREK1IP1, GALNT4, BHLHE41, FBLN1, ASXL2, ABCB4, CIZ1, FAM76B, NR1D2, FBXO34, XTBD1, RDH14, TMEM68, TMEM129, HDGF, WDFY3, RASL11A, FLNB, TBC1D5, RSF1, LYSET,
FOSL2, UIMC1, CGREF1, EFHD2, SNHG11, MIR455, YTHDF2, AFAP1, NEK1, NABP1, ITGA8, CBLL1, CHSY3, TMEM132A, SBNO2, ANKRD60, MARVELD3, DDHD1, DBI, RIT1, KCTD18, SLC16A1, CCDC122, GADD45GIP1, ISLR2,
GCH1, RHOT1, TDRKH, DMAC2, SHISA2, ERMP1, PRDX3, BAK1, PRPF18, SMAD4, LIMS2, GAA, ACOX1, COG2, ANKLE1, ANP32B, RIF1, ENTPD6, WDR70, TAP2, SEZ6L, NDUFV1, DONSON, RACGAP1, YDJC,
FXN, CAMP, RPS17, TCEANC, VPS33A, DHFR, DRAP1, OSGEPL1, MEMO1, LPIN1, NME1, SCAP, ARRB1, TMEM223, CALM2, SNRNP70, PIGC, TK2, ICMT, TTLL4, BCAM, KCNK13, MBD4, PTPN23, RRP15,
AMDHD2, WIF1, VPS4A, RAB42, PIK3C2B, SNN, HSPA12A, FLOT2, MAU2, KLHL10, LIMK2, NECTIN3, USP10, TCEA2, COX5B, MRPL2, SLC25A11, CACUL1, LIMCH1, NXF1, EML3, MAP2K3, FZD4, ALG5, IRAK1,
GUF1, SSH2, ZKSCAN8, TTC17, ITGAV, ARHGAP29, CLPSL2, DHRS4, SYNPR, RYR2, EPS8L2, CELF1, SPATA13, ZFC3H1, HDHD3, NKX3-1, PATJ, LRP5, BTBD6, OSBPL11, NR2C1, ALDH7A1, SYPL2, INTS14, THRB,
ALDH5A1, CEP68, GYS1, DIRAS2, ERCC8, SERINC3, ABCC1, KRTCAP2, RASGEF1C, UAP1L1, F2RL1, SLC46A3, PPP3CC, LBH, NUDT17, OSBP2, SNAP25, ZNHIT2, CPNE1, TSFM, NAA16, PTPRE, KRT8, DLAT, ENC1,
PROKR1, KCTD5, HTT, NCKIPSD, RSPRY1, LRP2, RAP2B, CRYBA2, FAM174A, TRIM24, MLYCD, INTS10, UBE3D, PELP1, HCN3, TTC39C, POLR1F, METTL3, MED12, MAN2B2, KHDRBS3, GPR156, TRAPPC6A, ECHDC2, EIF1,
PELI1, NPTX2, COL16A1, TMEM115, FUZ, HECA, GGCT, TMBIM4, PPM1F, PPP1R7, ELOVL7, BACE2, POLR1D, RPS4Y2, RNPEPL1, CPSF1, STOML2, ATP6V1G2, TMEM101, WIPF1, PHF8, MOB3B, COA4, IER5L, EIF4E2,
PHF12, CHRNA7, ABHD2, ARHGDIA, INPP5E, ADPRS, ABCB9, EXOC6, DVL1, SSNA1, PIGF, KAT7, MELTF, RPL9, AUH, ADD1, CFLAR, PCDH8, LZIC, PGGHG, MTF2, CALB2, TTC7B, TAF5, RPS15,
CPT2, RGCC, PIKFYVE, NMT1, SSR1, SLC26A2, BOD1L1, RWDD2B, RUFY2, PMS2, EPC1, UGGT1, LAMA1, TRAP1, GALNT10, OPTC, PAK6, TRIQK, SLC7A6, AQR, PSMC5, CR2, TSGA10, LARS2, MAPK6,
ARHGAP39, PTPRU, SDC1, ASPSCR1, TAF12, BZW2, CDKN2AIP, CCNT1, DOK4, HIF1A, KCNJ10, RFK, RNPC3, ADCK5, FKBP3, PRDM1, TTLL6, UNC5B, FBXW5, MAPKAPK3, IQGAP3, PPP2CB, STXBP1, WARS2, PKM,
XKR7, MIDEAS, NAA20, FAM220A, CMTM6, TGFBR1, HS1BP3, COTL1, NFYB, CHD1L, NPPC, SUGP1, SPCS2, ZMIZ1, PECR, ARL8B, OARD1, FBXL2, SBK1, ST6GALNAC2, SMC3, RPUSD4, TCEA1, SLC7A14, CDKL5,
GUSB, SNX7, HIP1, OCRL, UPB1, URGCP, CACHD1, RNF216, NUCLEOLIN, PAIP2B, TPH2, PHF13, IL1RAP, FPGT, VMA12, TRMT1L, NSG2, POLR1HASP, KCNQ1, SLX9, EPN3, DTD1, FHOD3, PDPK1, SLC22A4,
GFRA1, HPS6, CCNF, MED15, CASZ1, ARID1B, PLEKHA2, FBXW2, NIFK, CMTM8, SCFD1, PSMA6, ARL15, RBBP4, TRIM14, LUC7L3, NDUFB10, HOXA5, GNA14, FLI1, SSBP1, ACOT2, AMDHD1, AP4E1, NMT2,
GPCPD1, MYBL2, AARS2, POLR2C, GFER, RPF2, AGL, GPR107, KDM6A, OXA1L, SH3KBP1, ABHD14B, YLPM1, SDAD1, CAPZA1, TEX261, DAZAP2, RNF6, CASK, SPATA24, POMGNT2, TRMT10C, ELOVL1, ATG2B, UTP25,
PHIP, ZDHHC17, DUSP28, PCDHGC3, KCNA3, SOX8, TSKS, PEBP1, SLC16A2, GABBR1, CHTOP, MFHAS1, TPGS1, SHB, UBN1, CARM1, PMF1, LIMS1, PCOLCE2, BRIP1, PPA2, MCL1, TADA2B, HSPA14, IFT38,
PALM, HSPB6, TMEM165, PARK7, MRPS17, TMEM106C, PRKCQ, ROMO1, FAM133B, ENDOV, DNAJC9, LRRC8A, SPATA2, CRKL, RANBP9, TOR1A, ESCO1, DDX5, BTBD3, B4GALNT1, SDHA, SLC9A1, AP4S1, SUCO, KRT4,
PSD2, MACO1, TXNL4A, PLPP6, RBMS1, C1QL3, TANC1, SLC25A26, ARPC5L, ITIH5, ROPN1L, CCDC6, GPR180, LRRC8D, WIPF2, BAZ2A, SLC4A8, FLVCR1, TXNIP, HNRNPL, SAV1, CCDC126, NEMP2, IFFO1, RASD2,
NOXO1, DAPK2, RPS3A, IMPA1, PUSL1, RAB2A, RNF215, B3GNT2, SEMA3F, ACTB, ST3GAL1, SLC7A6OS, VIM, SNHG7, WFS1, RPS19BP1, HSD17B8, SNTB2, ST6GALNAC5, TSPYL3, THUMPD1, FOXJ1, OLFML2B, MINK1, NFS1,
STAG1, VOPP1, P4HA1, DNAJC18, IFNGR1, UQCRC1, ZFP82, KRT80, TLCD4, SORCS2, FOXD2, SNX1, ROR1, CCDC25, FZD3, LIAS, WIPI1, RPL5, RPL27, PPIB, RBM34, CCDC148, DNAJC16, TOMM40L, SUMO2,
RTN2, RGS6, DUT, SPICE1, PPT1, MREG, MTHFD2L, ANO5, SLC35D2, MRPS6, NABP2, RAB12, SYNE1, IQGAP1, SCN8A, C2CD5, FAM171A2, NUDT12, SLC48A1, EP300, TMEM200A, SH3GL1, PCNT, EXTL3, RAPGEF1,
NUP35, TRAF4, BICDL2, UQCC2, BABAM2, GRK4, ACER2, LSM4, RAD9B, CANX, SGSM1, DENND10, ABHD13, ANXA5, COPB1, SRP9, ACO2, CCBE1, OS9, DNPEP, LRRC36, NEK9, DSTYK, TMEM222, PRSS41,
MIR718, FUT4, HSD3B7, RPAP1, PTPN9, KIZ, BCL2L1, PRKAG3, CSRNP2, PON2, SLX1B, SIRAL1, TBC1D9, ATP1B1, R3HCC1, RWDD1, SULT2B1, RPH3A, CHPF2, CRADD, IRAK2, CAD, SYNGR1, MCTP1, MC1R,
SH3BP5, FAM131B, PCYOX1L, METTL22, ADD2, NXPH3, COPRS, SNAPIN, TMEM82, STARD3NL, NFE2L2, MTHFSD, MPZL3, LATS1, RAD21, SMG8, GPBP1L1, MESD, MRPL39, METTL5, TAF9, EID2B, MOGS, SHCBP1L, HCN1,
GDI1, CCDC85A, PCED1A, NFKBIE, RPL28, RRP1, NPY4R, CREB1, TM6SF1, MRPL1, PHF23, TSPYL2, CCDC106, SLC19A1, NFKBIB, GTF2H2, DYNC1LI2, RAD23B, LDLRAP1, ZBTB24, RBM19, NOMO1, KLHL22, APBA2, ILF2,
UBR4, MAN2A2, XRCC5, DPH7, RARA, ACCS, LPAR3, ADPRM, PNPLA2, STAG3, SHLD2, ATP2B1, CHST8, PIR, METTL1, RASA2, CCDC90B, OTUB1, RDH10, DNPH1, PRPSAP1, RPIA, CEP131, MLXIPL, DDX47,
MYBL1, SEMA3G, STEAP4, PDCD6IP, PRMT2, MED24, GOSR1, BSPRY, ADAMTSL4, TCP1, ADAP1, NELFE, TBC1D9B, SCPEP1, TAB1, POLR3E, ASCC3, GRPEL2, MEIS3, VCL, CIC, EIF3G, CRYZ, PPP1R12B, SPAG4,
KLHL15, MYL12B, GDA, IRF2BPL, B4GALT4, STN1, B3GAT2, METTL8, CYB5R4, CUTA, DAND5, CTBS, RPGR, AAAS, PDE10A, SH3RF1, C1QBP, TOLLIP, ZBTB1, RPS24, PCDHGB6, TEKT5, TGS1, MTMR12, SRP72,
SKIC8, CHD9, PINK1, NNT, PPP6R1, NCDN, PPIP5K2, ZBTB25, ASPH, FRMD6, POMT1, FBXL8, SCRN2, AP1M2, POLDIP3, LSS, NPTN, MRPL44, HPCAL1, DUSP12, PIGG, EIF4B, ESYT2, MAK, AQP1,
WTAP, SETD1A, BCL9, NDUFAF4, PHLPP1, EYA2, FGD6, PRCP, SYT7, FANK1, HNRNPK, MFN1, GPSM1, HNRNPUL1, HSPE1, RNFT1, SLC18A3, CDAN1, PTPDC1, FOXRED2, CLDN1, EXOSC9, CDCA4, SMNDC1, SPART,
KLHDC2, RAF1, PDSS1, POLR2J, GLE1, PMPCB, ATAD2B, POLR2M, MDM2, UBE2K, ABL2, ANKRD35, ETAA1, SLC5A3, ARMC5, POLQ, GNAI3, SLBP, MYH11, PIGW, AKIRIN1, SCAPER, TMUB2, TBCC, RPL38,
ERO1B, TCF4, COBLL1, CPE, NECAB2, CLCN3, KLHL2, BAX, TMED5, SLC44A3, MIOS, SCARB1, URB1, PAIP2, ERFE, UBALD1, CLIC1, LBR, CST3, DGAT1, TOB1, ADAM17, SMARCC2, COX10, STOML1,
COQ10B, MIR22HG, ABI1, WRN, IRF4, UBE2I, PARD3, TRPS1, ALG3, MLX, MARCHF3, ELMO1, CAB39, ACOT9, MARK3, HTR1F, BTC, NUP98, GTF2H3, ACSS3, GADD45A, AIRE, FBXW8, RALGAPA1, MAP3K2,
COL6A2, GORASP2, SLC50A1, KDSR, FBXL7, ANAPC7, FITM2, KLHL36, PPP2R5B, SHD, GJA4, HS3ST3B1, RBM12, DDX18, KDELR1, CAMK2D, TTPAL, MAML1, SLC25A46, APC, MACROD1, VPS37A, PPP2R3A, TMEM168, PCDH19,
TMOD1, TSPAN1, EXOSC6, NOTUM, TLNRD1, MTUS2, TRAPPC5, TBC1D7, IREB2, PLEKHA3, FAM124A, RBL1, DNM1, RAI1, OLFML3, FOXO1, MAN2C1, ALDH2, NPC2, COL27A1, MOB3C, DENND1A, TRADD, CIAPIN1, SUB1,
CENATAC, CYTH3, MYRF, MAP7, DCAF8, BOLA3, CCDC40, VPS37D, PARPBP, SPSB3, UMPS, ATG2A, MAP2K5, FAM187B, CREBZF, HSD17B10, PGAM5, PTPN7, MLH3, YAP1, ADAMTSL5, PGRMC1, ESYT1, BLTP3B, ALG12,
SURF6, TMEM242, SCG2, RTEL1, KIF23, FRG1, BBIP1, RAB2B, DUSP4, IER3IP1, ARMCX1, ASB6, MOCS2, TMEM198, EPAS1, MRPL23, MRPS26, ALKBH2, DOCK9, NKD2, FHIP2A, AK8, CREG1, CNOT10, PLPP5,
ZNFX1, KLHL11, EIF4G2, SEMA3C, PEX14, COMT, GNAZ, SYNM, MAPT, FRAT2, ADH5, SLC39A8, RUSC2, BRD4, MGAT5B, MRPL51, GCHFR, FBL, EHD2, DEF6, UQCRC2, RRS1, PCNX1, ZFP2, NOC3L,
NEU1, FANCB, RNF135, SLC33A1, ARFRP1, UBE2A, PNISR, GSG1L, PRSS50, RAVER1, NOA1, MTMR1, TRPC4AP, GNPDA1, HACD3, BATF, PLAGL1, DAXX, CLK4, BEND6, BRAF, FYTTD1, UQCC5, WDR33, EMG1,
VASP, UTP6, JAK2, PSMB5, SEC24B, COPS8, KRAS, FADS2, PID1, ARHGEF37, VCPKMT, ABLIM3, VAMP8, SEPSECS, SLC25A44, MRPS33, NTAQ1, VPS37C, WDR25, RCC2, NLE1, ELMO2, EIF4A1, ARL4C, UPF3A,
PPM1D, EDARADD, IDH3G, SELENOM, AMFR, MRPS16, MEF2A, BLM, NCOA7, GCLM, KATNBL1, TGM2, DNAJB4, TSEN54, LACC1, BRMS1L, FANCA, NHLRC1, EIF4A2, RGS2, DCAF10, ZSWIM5, TBX3, POFUT1, HDDC3,
SRSF6, MEX3C, UROS, FASTKD4, SULF2, SLC25A38, DHX32, TSEN15, NDUFS2, SHPRH, RCBTB1, ZC3H7A, RPL26, PKN2, SMAP2, MOK, KXD1, EEIG2, TFRC, POLR3A, TLE3, ZC3H8, KBTBD2, SEPHS2, CDC16,
VGF, TAF1C, VPS18, BIRC6, HOXA6, NRF1, SESN3, ITGA9, MITF, BATF3, MPZL1, NUP214, DGCR6, RAB11FIP3, GCN1, DOP1A, CUX1, TRMT6, THUMPD2, TCAM1P, FBXW9, RARS1, ST3GAL5, RPL10A, FABP5,
SOS1, PXYLP1, FAF2, FZD7, TRA2A, GGACT, NRAS, FAM78A, PTDSS1, DOT1L, ACLY, PLPP1, TMEM169, FDX1, ATAD2, PAM, TMEM158, AKAP13, NARF, SFXN5, ANO2, RGS9, BLOC1S5, PSME1, CHKA,
NKTR, ATCAY, FBXO47, CFTR, MAST1, AFAP1L2, PDRG1, TCHP, TEX26, IRX5, CPD, PDCD5, ISX, GID4, P2RY14, OLA1, NQO2, CLINT1, CLHC1, APCDD1, ACTR8, PGS1, CFL1, FBXO3, RFC2,
SLC36A1, KCNMB4, CHST3, RFLNB, SCAMP1, CENPS, MPDU1, TMEM45A, COX11, CENPT, BAG3, FGFRL1, R3HCC1L, LRRK1, KIF16B, SLC16A12, NR2E1, TNS3, BRINP2, LRRC49, ZUP1, DROSHA, DHRS7, SLC35E4, SP4,
TGFBRAP1, EEF1AKMT1, EHD1, ST8SIA1, ST6GAL2, EPS8, UBAP2L, TOMM22, IL17RA, TAMM41, ACKR3, GEMIN5, TPD52L1, BCS1L, SBNO1, NEMF, CEBPA, GNG10, UTP18, RHOV, CXXC1, TYSND1, ANGEL1, CHMP3, ABTB1,
SLC2A4, COPZ1, SNX16, IST1, IKBKG, PPME1, MDP1, AFG3L2, PAFAH1B2, EFR3A, CARF, PLXNA2, ZC3H4, TMEM45B, HMX2, CFDP1, FARP1, SRA1, B4GALT3, NCOA4, MAEL, CELF5, STAU2, LHX1, PFAS,
PFDN5, RNF169, BBS12, FBXW11, PLEKHG1, EPM2A, SERHL, SBF2, QSOX1, FYN, PPP4R3A, PRR14L, UBAC2, KIN, EDA, RPN1, FAM107B, RPP14, SYN3, ARL2, TBC1D2, POLM, MUTYH, IBA57, PLEK2,
EXD2, MATR3, COMMD2, MIR762, USP2, TUSC3, DGCR8, SLF2, CPNE3, ALKBH3, BOLL, ZFPM1, RFC3, VTA1, HM13, ORC5, GRAMD1A, PRR3, PCP4, CUEDC1, ACAP3, CEPT1, ATP6V0B, PDZD9, RAB29,
CYB561D1, OTUD7B, CCPG1, ITSN2, GIT2, RPRD1A, SH3BP1, SSR2, RNF44, CYC1, PLEKHJ1, ASS1, PSMA3, GADD45G, BTG2, CDC7, LRRC14, SFXN3, TFEB, DDR1, DCTN2, U2SURP, FRA10AC1, PCSK7, MTDH,
RPF1, ATP6V0C, TIMP2, UBR7, MLLT3, MRPS2, ZFYVE26, NAA15, PSMG2, ESAM, ECT2L, MRPL57, SCMH1, TMEM14A, RAB21, EOGT, ZFP14, RASGEF1B, FAM20A, RCC1L, CPEB2, MAVS, HIF1AN, CCDC92, NACC1,
SIN3B, STEAP1, GCSH, CNOT1, CLK2, STT3B, FUCA1, UQCRB, PNN, SLC35F5, KAT6A, RBM48, PROSER2, KDM3B, FAM229A, CCNL2, RPL11, MADD, NHERF1, BBOF1, RINT1, SPRED2, EPN2, CSNK2A2, HOMER3,
TAF1D, NHLRC3, GOT2, AP2B1, KDM2A, PLEKHA1, ANKRD52, ARTN, PRRG4, PSPC1, RNF14, PDK1, AXIN2, APBB2, TSTD3P, DEPTOR, PICALM, NUP37, CLU, PRMT3, NCOA2, TAP1, NDUFAB1, ELAVL4, TNFRSF21,
NUDT18, GIN1, HELQ, ACER3, CCDC124, PITX2, ZZZ3, ERLEC1, ST7L, KCNJ11, MXI1, MIEN1, FAM168A, COIL, MAPK1IP1L, COMMD1, CELF6, ZMAT3, ZC3H10, TMEM191C, DCAF12, PIK3R5, DUS1L, ATP2A2, ARRB2,
SH3BGRL2, TPPP3, ACSL3, AUP1, TTYH1, RNF149, MIX23, COQ9, GDE1, SLC3A2, PWWP2A, SNX33, WDR11, MXD3, DENND4C, GORASP1, B3GLCT, MARS2, MAPK1, NDUFAF6, METTL24, SLC26A6, ARPC3, SGCE, EIF5B,
CUL5, WRAP73, WDR41, GJB2, SLC35F1, SCAF8, DHX16, MOB1A, NCAM1, PSTK, TMTC2, LMBRD1, SMYD3, RTCA, BIVM, NARS1, DHX33, DDX51, DDX52, YTHDF1, DNAJC1, CCN1, DDX46, GPATCH8, SEPTIN8,
SMAD7, API5, AIP, MRM1, DPP3, GALC, CAMKMT, GRK5, CEP19, NDUFB7, SLC7A1, TNFAIP3, CAPN7, MAP2K2, TMEM44, B4GALT6, RPL36, CLASRP, TRRAP, PSMD7, NOL9, RPL22, HPS3, ATXN7L1, KPNA3,
MEAF6, TMC4, UBL3, OXCT1, CKLF, CHMP6, POLDIP2, TESMIN, PLXNA4, TIMMDC1, MANBAL, PPARA, CDH22, DAPK1, RCC1, EXOG, WDR45B, LAMP1, LRRC41, HINT3, SZRD1, MED1, CTSL, TIFA, HASPIN,
ELAC1, NIPAL4, TFCP2L1, STX3, PHC2, PRKX, FIGNL1, CDH11, ASF1A, RPS6, LYRM9, KRTCAP3, LAMC3, ABHD12, SAAL1, CEP112, HS2ST1, RPRD2, MBNL3, H1-4, LIN9, RPL35, CDC14A, ECH1, RHBDD2,
NBN, DIP2B, FAM171A1, GNB1, EDAR, OXNAD1, ZFHX2, ZCCHC4, ST6GALNAC3, CSE1L, SPG11, CAT, EXOSC8, GFM1, NPRL3, BTBD8, SKA3, GTF2H1, MIR145, EXT2, ITCH, CXADR, NADK2, OSGIN2, WDR18,
ZBTB33, SLC44A2, GLRX3, ZSWIM6, ZFP90, FBXL14, ABHD10, TXNDC15, IL20RA, INTS12, MINDY3, CDS1, PTPN6, RNF13, H2AZ2, PLEKHH2, SCO1, EWSR1, SIRT1, FBXO42, NECAP2, BID, SLAIN2, RAD54L2, ZYG11B,
AGFG1, FBXO17, MTHFD1L, NLK, UBQLN4, PEG10, SLC25A37, ALDH3A2, VPS36, SELENOI, NCSTN, ABCD3, RCAN3, ABCF1, INSR, KCTD6, NEK3, CYTIP, POLR3G, TMEM67, RAP1B, TAB3, MASTL, MRPS28, TPRKB,
CRBN, FGFR4, GOLGA5, ASPM, PCIF1, USP28, ATMIN, APP, USP3, DRC2, RETREG1, NSMCE1, RAB32, SMIM12, TTC5, AP3B1, SLC9A8, PMEPA1, SLC33A2, MLLT11, CNIH1, PAK4, DCHS1, DZIP3, ERCC6L,
TTF2, TTC21A, MECR, MIPEP, ARPC1A, CCDC127, LRWD1, ZNF638, SOWAHA, CDK5RAP1, SNRPD1, MTUS1, INTS3, MTIF2, SPOCK1, TBC1D16, NOL11, MAP3K4, CSTF3, PTBP2, NDUFC1, RBM45, STK40, CHCHD6, PRSS48,
ABCD4, TAFA3, UBE2Z, PCBD2, NAE1, RNF141, TMEM87B, DNAJB3P, RPRM, SLC30A1, PRPF40B, FAM199X, KLHL24, TMED7, MEGF9, TPST2, ZFP41, IRF9, ACADVL, ANKRD46, OSBPL9, ENOPH1, TMEM200B, YAE1, RAD23A,
RBMXL2, ULK3, GNB2, ATPAF2, AXIN1, RHPN2, GULP1, ZYX, CYP51A1, NDRG3, RUNX1T1, TMCO1, NOB1, CPSF6, DCP1A, PDHA1, PRRC1, KCNN1, LNX2, ZC3H6, KMT5C, NT5C3B, NAXD, FAM43A, EEF1E1,
INTS6L, PTPRVP, CAB39L, EEF2K, RAD51D, WSB1, MEN1, FAXC, ATP5F1C, SCRIB, USP42, EEIG1, UBFD1, CIAO3, GATA5, PPWD1, HOXD9, VPS8, PRMT7, PIH1D1, PHF6, MRPS18A, DDX21, ELP4, DHRS13,
OSBPL6, EIF2B4, PHTF2, CDK2, GLTP, MND1, PDSS2, FLII, CCDC107, CRLS1, PSMD14, RFWD3, POGLUT1, INPP5F, SMC5, PDIA3, NOL7, MMD, COPS5, CTSA, DSEL, MKS1, CYP2R1, NPDC1, TBPL1,
EIF4H, TRAF6, RHOB, DPH3, ISY1
